Gene list: web
Species: Homo sapiens
Database: Harmonizome dataset GeneRIF Biological Term Annotations
Set type: biological term
Association: gene-biological term associations from literature-supported statements describing functions of genes
Measurement: association by literature curation

Genes (9):
- SCD (stearoyl-CoA desaturase)
- CD9 (CD9 molecule)
- PTGFRN (prostaglandin F2 receptor inhibitor)
- PLIN3 (perilipin 3)
- HSP90AA1 (heat shock protein 90 alpha family class A member 1)
- IGSF8 (immunoglobulin superfamily member 8)
- PI4KA (phosphatidylinositol 4-kinase alpha)
- HACD3 (3-hydroxyacyl-CoA dehydratase 3)
- PAK1 (p21 (RAC1) activated kinase 1)
